Organism: Danio rerio
Source: Gene Ontology annotations
Aspect: biological process
Evidence codes: IBA biological aspect of ancestor; IEA electronic annotation; ISS sequence or structural similarity

Genes annotated directly (2):
- kdelr2a (KDEL endoplasmic reticulum protein retention receptor 2a): involved in, ISS
- kdelr3 (KDEL endoplasmic reticulum protein retention receptor 3): involved in, ISS

Genes annotated directly: involved in, IBA (8):
use1, rab41, ergic2, ergic1, copg2, atp9b, stx18, ergic3

Genes annotated directly: involved in, IEA; IBA (5):
bnip1a bnip1b nbas sec22ba sec22bb

GO term: retrograde vesicle-mediated transport, Golgi to endoplasmic reticulum
The directed movement of substances from the Golgi back to the endoplasmic reticulum, mediated by vesicles bearing specific protein coats such as COPI or COG.
Identifier: GO:0006890
Synonyms: cis-Golgi to rough endoplasmic reticulum transport; cis-Golgi to rough endoplasmic reticulum vesicle-mediated transport; cis-Golgi to rough ER transport; cis-Golgi to rough ER vesicle-mediated transport; retrograde (Golgi to ER) transport; retrograde transport, Golgi to endoplasmic reticulum
Parent terms: is a Golgi vesicle transport
